PSMD1
Homo sapiens, Harmonizome dataset NURSA Protein-Protein Interactions

proteasome (prosome, macropain) 26S subunit, non-ATPase, 1. The 26S proteasome is a multicatalytic proteinase complex with a highly ordered structure composed of 2 complexes, a 20S core and a 19S regulator. The 20S core is composed of 4 rings of 28 non-identical subunits; 2 rings are composed of 7 alpha subunits and 2 rings are composed of 7 beta subunits. The 19S regulator is composed of a base, which contains 6 ATPase subunits and 2 non-ATPase subunits, and a lid, which contains up to 10 non-ATPase subunits. Proteasomes are distributed throughout eukaryotic cells at a high concentration and cleave peptides in an ATP/ubiquitin-dependent process in a non-lysosomal pathway. An essential function of a modified proteasome, the immunoproteasome, is the processing of class I MHC peptides. This gene encodes the largest non-ATPase subunit of the 19S regulator lid, which is responsible for substrate recognition and binding. Alternatively spliced transcript variants have been found for this gene.[provided by RefSeq, Jul 2010] (NCBI Entrez Gene Database, 5707)

Link: http://www.ncbi.nlm.nih.gov/gene/5707
Set type: interacting protein
Association: protein-protein associations by co-occurrence of proteins in complexes recovered using IP-MS
Measurement: protein complex by immuno-precipitation followed by mass spectrometry

Genes (5):
- PSMD3 (proteasome 26S subunit, non-ATPase 3)
- PSMC2 (proteasome 26S subunit, ATPase 2)
- PSMD6 (proteasome 26S subunit, non-ATPase 6)
- PSMD2 (proteasome 26S subunit ubiquitin receptor, non-ATPase 2)
- PSMC5 (proteasome 26S subunit, ATPase 5)
